Organism: Mus musculus
Source: Alliance of Genome Resources curated wild-type expression
Aspect: anatomical structure

Genes expressed here (2):
- Adamtsl5 (ADAMTS-like 5): (TS24, immunohistochemistry) PMID:23010571
- Pitx2 (paired-like homeodomain transcription factor 2): (TS28, knock-in reporter) PMID:17166778

Further genes annotated to more specific terms (2):
Tmem14c, Pygm

Structure: serratus muscle
Identifier: EMAPA:35769
Parent terms: is a axial muscle; part of axial musculature
Child terms with annotated genes: serratus ventralis (2)
